transcription coactivator activity
Canis lupus familiaris, Gene Ontology annotations

A transcription coregulator activity that activates or increases the transcription of specific gene sets via binding to a DNA-binding transcription factor at a specific genomic locus, either on its own or as part of a complex. Coactivators often act by altering chromatin structure and modifications. For example, one class of transcription coactivators modifies chromatin structure through covalent modification of histones. A second class remodels the conformation of chromatin in an ATP-dependent fashion. A third class modulates interactions of DNA-bound DNA-binding transcription factors with other transcription coregulators. A fourth class of coactivator activity is the bridging of a DNA-binding transcription factor to the general (basal) transcription machinery. The Mediator complex, which bridges sequence-specific DNA binding transcription factors and RNA polymerase, is also a transcription coactivator.

Identifier: GO:0003713
Synonyms: transcription co-activator activity
Parent terms: is a transcription coregulator activity
Aspect: molecular function
Evidence codes: IBA biological aspect of ancestor; IEA electronic annotation; ISS sequence or structural similarity

Genes annotated directly (7):
- ARID5B (AT-rich interaction domain 5B): enables, IEA; ISS
- BRCA1 (BRCA1 DNA repair associated): enables, IEA; ISS
- CTNNB1 (catenin beta 1): enables, IBA; IEA; ISS
- DAXX (death domain associated protein): enables, ISS; IEA
- HIPK2 (homeodomain interacting protein kinase 2): contributes to, IBA; IEA | enables, IEA
- HMGA1 (high mobility group AT-hook 1): enables, ISS; IEA
- SETD3 (SET domain containing 3, actin N3(tau)-histidine methyltransferase): enables, ISS

Genes annotated directly: enables, IEA (104):
RELA, YAP1, PHF2, BIRC2, TAF5L, KAT6B, TRIM22, MED1, BCL9, ATN1, UBE3A, WNT3A, RERE, RUVBL1, CNOT6, ANKRD1, HCFC2, MAK, PDLIM1, BCL9L, ZBED1, NUP98, GPS2, NOTCH2, ACTN2,
MED14, TRIM21, ZFPM2, TOX3, TRIM28, MED12L, HMGB1, RNF20, A0A8I3NED1, PBXIP1, A0A8I3S8T3, MRTFA, LDB1, MED30, NUPR1, TRIM38, NPAT, KDM1A, NCOA3, NIBAN2, UTF1, MED13L, CCAR1, RBM14, CNOT9,
HMGB2, NOTCH1, DAZAP2, POU2AF1, CTBP2, KMT2E, TSC22D1, TRIM14, TAF11, KAT6A, SRCAP, WWC1, LPIN1, ARID1A, TLE3, MED27, JMY, DHX9, CTBP1, THRAP3, BRD8, RWDD1, NCOA2, TRIM32, TACC1,
SLC30A9, DDX17, AATF, TRIM62, PRKCB, BCL3, KAT8, TMF1, CEBPZ, MED17, RAP2C, TRIM27, PUS1, NCOA4, PSMC3IP, LMO1, CCDC62, CAMTA2, XPC, LPIN2, KAT2A, PPARGC1A, USP16, ZXDC, GMNC,
MED21, TP53BP1, TRIM25, MMS19

Genes annotated directly: enables, IEA; IBA (19):
- SFR1 (SWI5 dependent homologous recombination repair protein 1)
- WBP2NL (WBP2 N-terminal like)
- TADA2B (transcriptional adaptor 2B)
- EP300 (E1A binding protein p300)
- MYCBP (MYC binding protein)
- MAML1 (mastermind like transcriptional coactivator 1)
- NCOA1 (nuclear receptor coactivator 1)
- CREBBP (CREB binding protein)
- LOC100688271 (transcription and mRNA export factor ENY2-like)
- NCOA6 (nuclear receptor coactivator 6)
- WBP2 (WW domain binding protein 2)
- SUB1 (SUB1 regulator of transcription)
- LOC610407 (activated RNA polymerase II transcriptional coactivator p15-like)
- CBFB (core-binding factor subunit beta)
- ENY2 (ENY2 transcription and export complex 2 subunit)
- TADA2A (transcriptional adaptor 2A)
- MAML2 (mastermind like transcriptional coactivator 2)
- MAML3 (mastermind like transcriptional coactivator 3)
- SRA1 (steroid receptor RNA activator 1)

Genes annotated directly: enables, IBA; IEA (42):
A0A8I3NBW8 A0A8I3Q0G1 A0A8I3RZF2 A0A8I3S383 ATXN7L3 BCL10 CALCOCO1 CCDC124 CITED1 CITED2 CITED4 DCAF6 FHL5 HCFC1 KMT2D LMO2 LMO3 LPIN3 MED13 MED16 MED20 MRTFB MTA1 MTA2 MYOCD
POU2AF2 PPARGC1B RRP1B SMARCB1 SS18 SS18L1 SUPT3H SUPT7L TADA1 TADA3 TAF6 TAF6L TAF9 TRIM24 TRIP4 WWTR1 ZMIZ1

Genes annotated directly: enables, IBA (16):
RRP1, SSBP4, PYGO1, PYGO2, LOC119864477, CRTC2, PPRC1, CRTC1, TCF20, SSBP2, DYRK1A, CRTC3, TP53INP2, TP53INP1, MED6, SERTAD1
